H1R.apa
Caenorhabditis elegans, Alliance of Genome Resources curated wild-type expression

Anterior daughter cell of H1R.ap, fuses into postembryonic large hypodermal syncytium hyp7.

Identifier: WBbt:0004650
Parent terms: is a hyp7 precursor cell

Genes expressed here (1):
- lon-3 (Cuticle collagen lon-3): (Nematoda Life Stage, in situ reporter) PMID:12019225
